Disease: IMAGEI Syndrome
Species: Rattus norvegicus
Database: Rat Genome Database disease ontology annotations
Identifier: DOID:9000282
Synonyms: IMAGEI; intrauterine growth retardation, metaphyseal dysplasia, adrenal hypoplasia congenita, genital anomalies, and immunodeficiency
Parent terms: is a congenital adrenal hyperplasia; is a metaphyseal dysplasia; is a immune system disease; is a Urogenital Abnormalities; is a Fetal Growth Retardation
Evidence codes: ISO sequence orthology

Genes annotated directly (1):
- Pole (DNA polymerase epsilon, catalytic subunit): ISO from OMIM; ISO from ClinVar PMID:17576681
